Cell type: Endothelial cells, Endocardial cells
Species: Homo sapiens
Database: singleCellBase
Papers: Human pre-valvular endocardial cells derived from pluripotent stem cells recapitulate cardiac pathophysiological valvulogenesis
Tissue: Endocardial cells

Markers, PMID 31028265 (9):
- ENG (endoglin)
- NOTCH4 (notch receptor 4)
- SOX17 (SRY-box transcription factor 17)
- CDH5 (cadherin 5)
- PECAM1 (platelet and endothelial cell adhesion molecule 1)
- ETS
- KDR (kinase insert domain receptor)
- SOX18 (SRY-box transcription factor 18)
- KLF2 (KLF transcription factor 2)
